peptidyl-proline hydroxylation to 4-hydroxy-L-proline
Mus musculus, Gene Ontology annotations

The modification of peptidyl-proline to form 4-hydroxy-L-proline; catalyzed by procollagen-proline,2-oxoglutarate-4-dioxygenase.

Identifier: GO:0018401
Parent terms: is a modified amino acid metabolic process; is a peptidyl-proline hydroxylation; is a non-proteinogenic amino acid metabolic process
Aspect: biological process
Evidence codes: IDA direct assay; IGI genetic interaction; ISO sequence orthology; ISS sequence or structural similarity

Genes annotated directly (7):
- Egln2 (egl-9 family hypoxia-inducible factor 2): involved in, ISS; ISO
- Ero1a (endoplasmic reticulum oxidoreductase 1 alpha): acts upstream of or within, IGI with Prdx4 PMID:22981861; IGI with Ero1b PMID:22981861
- Ero1b (endoplasmic reticulum oxidoreductase 1 beta): acts upstream of or within, IGI with Ero1a PMID:22981861; IGI with Prdx4 PMID:22981861
- P4ha1 (procollagen-proline, 2-oxoglutarate 4-dioxygenase (proline 4-hydroxylase), alpha 1 polypeptide): acts upstream of or within, IDA PMID:7753822
- P4ha2 (procollagen-proline, 2-oxoglutarate 4-dioxygenase (proline 4-hydroxylase), alpha II polypeptide): acts upstream of or within, IDA PMID:7753822
- P4hb (prolyl 4-hydroxylase, beta polypeptide): acts upstream of or within, ISO PMID:7753822
- Prdx4 (peroxiredoxin 4): acts upstream of or within, IGI with Ero1a PMID:22981861; IGI with Ero1b PMID:22981861
